Organism: Sus scrofa
Source: Gene Ontology annotations
Aspect: cellular component
Evidence codes: IBA biological aspect of ancestor; IEA electronic annotation

Genes annotated directly (3):
- COL5A3: part of, IEA
- COL5A1: part of, IBA; IEA
- EMID1 (EMI domain containing 1): part of, IBA

GO term: collagen type V trimer
A collagen heterotrimer containing type V alpha chains; [alpha1(V)]2alpha2(V) and alpha1(V)alpha2(V)alpha3(V) trimers have been observed; type V collagen triple helices associate to form fibrils.
Identifier: GO:0005588
Parent terms: is a fibrillar collagen trimer
